Organism: Mus musculus
Source: ChIP-Atlas target genes
Method: ChIP-seq peaks within 1 kb of the transcription start site, averaged over public experiments; at most 1,000 genes are listed

Genes ranked by mean peak score (1000):
Dlc1, Nid2, Apod, Gng8, Arg1, Rab3il1, S1pr2, Dennd6b, Colec12, Pcolce, Gsn, Ptprs, Dennd1b, Pomgnt2, Bach1, Sorbs3, Fut1, Fgf21, Igsf3, Fhl3, Fbln5, Sipa1l3, Anpep, Wtip, Fth1,
Ddx27, Ppp4r2, Arhgef37, Emilin1, Tcf12, Mrc2, Sertad4, Gsto1, Nfatc4, Smarcd2, Dnmt3l, Upf3a, Cerkl, Ptk7, Fam53a, Tsku, Prickle2, Slc17a5, Podn, Tanc1, Slc4a8, Utp23, Adamts13, Rcor2, Pex5l,
Smim13, Prr15l, Dpt, Fblim1, Ppfibp2, Prex2, Kxd1, Cd63, Dusp29, Ric1, Ralgds, Ramp2, Tbc1d8, Krtap4-16, Tmem119, Pcsk2, Clmp, Nckap5l, Rpl13a, Tmem203, Ndor1, Tcerg1, Disp1, Ablim1, Zbtb47,
Kank2, Chd7, Ifitm2, P4ha1, Pcbp4, Epb41l3, Dnaaf2, Mapre2, Krtap4-25, Ahdc1, Cnot8, Krtap5-20, Tigd5, Eef1d, Plec, Cnbp, Spred2, Flot1, Dusp23, Col16a1, Hes6, Cntn4, Osbpl1a, Serpinf1, Ncaph2,
Lmf2, Lfng, Nr2f6, Pcyt1b, Hax1, Gng4, Grm5, Inka1, Pkn1, Cdc42ep4, Klf13, Diaph3, Fetub, Radil, Tead2, Rgs6, Npm1, Ndc1, Vps26c, Lmln, Dcaf5, Olfml3, Rbm14, Gm21992, Adcy7,
Zfp24, Ssr1, Gm536, Yaf2, Krtap5-1, Krtap28-13, Tmem80, Deaf1, Zdhhc23, Tril, Strn4, Svep1, Ankrd28, Rnf225, Tsga8, Rbm24, Neurl1a, Krtap10-10, Il11ra1, Glt8d2, Alyref2, Nxph3, Tbcc, Gli2, Dnaaf9,
Pcgf1, Sh3glb1, Cd40, Adamtsl2, Krtap4-6, Nol12, Hic1, Fkrp, Mfap4, Uba2, Adnp, Kctd3, Styx, Arhgap28, Birc3, Fap, Map3k12, Tnfaip6, Grhl3, Apela, Hmgb3, Dab2ip, Slco1a7, Lima1, Mrgpre,
Zfp773, Rbpjl, Tmem45a, Macf1, Dctpp1, Mat1a, Slc39a11, Clcn3, C1qtnf2, 4933402D24Rik, Pnpla6, Tm9sf4, Kynu, Gne, Farp2, Ppm1l, Numbl, Xpnpep2, Myo1b, Dapk2, 4833439L19Rik, Nt5m, Mat2a, Ccr10, Krtap4-27,
Bcl7c, Amdhd2, Tmem267, Eps15l1, Zcchc24, Scrt1, Sin3a, Mzb1, Pacsin1, Ank2, Lefty1, Gse1, Has2, Sox12, Mcc, Lamb1, E2f7, Dennd4b, Krtap5-5, Uba6, Mmp2, Hsp90aa1, Ltbp4, Wnt16, Krtap4-2,
Or2i1, Snai2, Ssx2ip, Frzb, Rpl32, Arhgef16, Krtap9-5, Rp9, Nfatc2, Mycl, Amd2, Amd1, Abl1, Prrt1b, Nabp1, Mlxipl, Ccdc149, Nfatc1, Pnpla8, Krtap10-35, Vsir, Mtss2, Prrx1, Pm20d2, Pomt2,
Gstz1, Farp1, Rgl1, Hspa12b, Olfml1, Uros, Bccip, Snai3, Zfp607b, Arhgap12, Poglut3, Osbp2, Nbl1, Krtap4-1, Lax1, Asph, Supt4a, C1rl, Stimate, Gm2237, Fgd4, Rdh13, Sult2b1, Zfp141, Polr1a,
Psmg1, Krtap9-21, Sgce, Peg10, Plpp3, Gabra3, Prtg, Fabp5, Idnk, Mnat1, Srcap, Lypd9, Mtss1, Gpcpd1, Ppm1n, Fasn, Sephs1, Fmn1, Flnc, Bdnf, Cs, Dpysl2, Krtap10-4, Abhd4, Sdk1,
Polr2b, Noa1, Krtap4-21, Krtap4-20, Hspa9, Ing5, Mllt10, Nab2, Pdcd4, Txndc9, Eif5b, Mms19, Glipr2, Rpl10a, Tmem9, Itga11, Vapb, Pigs, Parp12, Micall1, Fam220a, Mboat2, Pcm1, Gls, Krtap10-24,
Pebp1, Anxa11, Dlgap4, Extl3, Krtap9-1, Nudt19, Pakap, Ahnak, Elovl7, Ctsk, Rpia, Nqo1, Hdac11, Rnf149, Mob2, Eml4, Six5, Coq8a, Fbxo41, Herpud2, Cecr2, Tmub1, Fsbp, Vgll4, Rcc2,
Phf10, Mapk4, Lvrn, Zdhhc24, Secisbp2l, Nuak1, Tbc1d16, Ccdc40, Zfp654, Cggbp1, Pals2, Zfp94, Grik2, Dab2, Tmem184b, Eif3c, Pdia3, Catsper2, Krtap9-22, Sptbn4, Tmem52b, Mxd3, Ubtd1, Tmem63b, Mrpl14,
AI429214, Adamts10, Zbtb12, Dock9, Wfs1, Them7, Kazald1, Smim14, E030030I06Rik, Btbd17, Nsg2, Itm2c, Ptpn13, Ehd1, Nid1, Pde7b, Cd2ap, Actn3, Plekhg2, Fgf5, Lama2, 1700024J04Rik, Pth1r, Septin9, Esd,
Rnf38, Zranb3, R3hdm1, Marcks, Mbd3, Pard6b, Hes3, Lin28a, Krtap9-20, Get4, Zfp763, Syvn1, Mafa, Ahcy, Col9a1, Asxl1, Plxnb2, Cln6, Usp43, Rcn1, Selenop, Tmem120b, Arhgap32, Mb, Mertk,
Nat1, Ddx59, Cc2d1a, Brme1, Tbce, 2510002D24Rik, Wnt2b, Ube2k, Crybb1, Stox2, Skil, Bpifa3, Asic2, Chd9, Gm3739, Sanbr, Snx2, Parp8, 2610528J11Rik, Map1lc3a, Dbi, 3110009E18Rik, Tmem108, Strbp, Ttc39a,
Zmynd10, Efnb3, Serinc5, Gjb1, Sack1f, Pnpla5, Pitpnc1, Depdc7, Ypel5, Cysltr1, Rap1gap, Sil1, Dstn, Josd1, Pdgfrb, Abcg2, Mgat4a, Mfsd6l, Trpm3, Ptprd, Npcd, Cbx6, Pias1, Prickle1, Snd1,
Prkcb, Pacs2, Cc2d1b, Wdr41, Wdr75, Psme2b, Adprh, Dleu7, Myo9b, Haus8, Cxcl11, Gphr, Spint2, Rbpj, Urb2, Taf5l, Lgr6, 4930579F01Rik, Dynll2, Osgin2, Mon2, Zfp469, Enpp3, Tert, Srrm4,
Pde8a, Gramd1b, Apbb1, Klhdc7a, Ephb4, Pnma2, Zfhx2, Hmgn2, Camsap3, Crmp1, Fam114a1, Kdf1, Gm42323, Pcdh18, Ism1, Rrp36, Spin2c, Ube2e1, Blvra, Srrm1, Slc18a3, Cldn10, Chat, Zfp367, Inpp5a,
Slc16a6, Arsg, Phc1, Igfbp2, Dtwd2, Zbtb18, Pdxp, Acot7, Gm13276, Clint1, Padi3, Dpy19l3, Osbpl8, Msi1, B3galt4, Rflnb, Trim24, Lrp2bp, Itgbl1, Id3, Atp6v1c1, Nrbf2, Sumo2, Nexn, Frmpd1,
Rnf214, Pcsk7, Sipa1, Taf4, Ehmt1, Nup210, Pde3b, Tubg2, Krtap31-1, Gpam, Wnk2, D930020B18Rik, Samd4, Whamm, Smarca2, Cyp2j13, Nrtn, Zbtb26, Rabgap1, Lypd6b, Atoh8, Scaf11, Csgalnact2, Mmp25, Tbl1xr1,
Calr, Usp44, Dsc2, Optc, Myo10, Hapln1, Gldn, Kcnj6, Nktr, Socs3, Fbxl2, Twsg1, Tpd52l2, Csnk1g2, Mc4r, Krtap4-13, Chst2, Calm2, Zfyve26, Rad51b, Chrdl2, Lsm14b, Anxa7, Mettl9, Mtmr7,
Aldh9a1, Prr15, Pou2f1, Hrh1, Neurod1, Naa50, Atp6v1a, Tsc22d1, Mbd6, Aplp2, Fam151b, Cpap, Tlr2, Tfap2c, Nkd1, Klc3, Entpd1, 2310061I04Rik, Kpna3, Desi2, Rtkn, Mical3, Henmt1, Lmo4, Cry2,
Trim2, Srsf1, Nav1, Lipt1, Pate1, Slc9a6, Klf11, Rgl3, Limk1, Fzd2, Tgfbrap1, Pwwp2a, Mfap2, Tdrd5, Mafb, Wdr53, Fbxo45, Dhx16, Fign, Paxip1, Vps16, Pced1a, Taf11, Anks1, Pim2,
Pxdn, Psmc2, Fbxo15, Sp1, Eda2r, Fmn2, Rasip1, Mad2l2, Tpi1, Serp2, Stag1, Epcam, Kmt5a, Ppp1r3e, Tmem147, Adi1, Pcif1, Clip1, Ms4a10, Gpsm1, Bcl10, Gltp, Fermt2, Smarca5, Arhgef28,
Sdc1, Krtap10-34, Magi1, Mink1, Mob4, Tnpo1, Cox6b2, Tmem238, Lrrn1, Tgif1, Arhgap17, Bltp2, Spg7, Trim33, Klk1, Dpep1, Btbd9, Ptprk, Krtap14, Ksr2, Prag1, Cald1, Ubqln4, Lamtor2, Scn3a,
Efs, Gm5148, Syt3, Ttll1, Tmtc1, Casp8ap2, Limd2, Camk2a, Cacna1c, Pip4p1, Hlf, B3gnt9, Urgcp, Smim26, Zfp804a, Kcnk15, Runx1t1, Krtap31-3, Tatdn3, Nsl1, Ank3, Wwc2, Camk2b, Eeig1, Exoc6,
Ttpal, Slc35g1, Crispld1, Arrb1, Arhgef9, Cbx5, Krtap2-22, Bche, Abi2, Bcl7a, Spg21, Git1, Pald1, Zbtb49, Lyar, Tet3, Rap1gap2, Ovol3, Plpp6, Spata6l, Serpine1, Nap1l1, Dgkz, Rdx, Naxe,
Raet1a, Tmtc4, Asmt, Kmt2a, Gdnf, Lancl2, L3mbtl3, Cep70, Tmem184a, Tfeb, Senp8, Thoc1, Ppme1, C2cd3, Abcf2, Slc45a3, Mctp1, Tpd52, F2r, Zfp628, Cdc50b, Gnmt, Tgfbr2, Asphd2, Fabp12,
Vdac3, Il17d, Tbrg1, Mccc1, Map1lc3b, Cdh1, Azin1, Rif1, Ints3, Pdia5, Oxld1, Kcnip4, Ccdc137, Cfap144, Mis18a, Etv5, Krtap5-23, Crip2, Ogdhl, Atad1, Laptm4b, Aanat, Hacl1, Btd, Krtap4-22,
Dux, Gss, Gtf2a1, Msantd2, Slc26a5, Pacsin3, Usp12, Trim36, H4c9, Sulf1, Pgp, Atl2, Ephb2, Rassf7, Patj, 2310022B05Rik, Cables1, Nr4a2, Gcnt2, Ctnna2, Ppp2r3a, Emilin2, Dppa1, Zfp592, Gmds,
Pus7, Mcph1, Gap43, Maged1, Kcnmb2, Natd1, Fam3c, Adam7, Tuba1c, Fjx1, Gpr19, Qtman, Zfp821, Rimbp3, Zfp983, Gmnc, Gm10406, Adamts2, Ccdc88c, Coprs, Gal3st1, B3gat3, Phf12, Rara, Hlcs,
Prmt8, Scamp1, Prkn, Pacrg, Pcmtd1, Erdr1x, Akip1, Pgm2l1, Slc25a39, Shisa2, Fbxl22, Abcg1, Slc39a5, Znrd2, Clcn2, Ptp4a1, Tmem87b, Lrrc8b, Entpd5, Bbof1, Mmgt2, Lrrc75a, Unkl, Gfpt2, Zfyve28,
Serpine2, Cfap99, Dnajc1, Scg3, Nanos1, Ppid, Sfi1, Pias3, Mgmt, Syt14, Akap1, Mief1, Pax6, Slc30a3, Fam227b, Dtwd1, Met, Hecw1, Gspt1, Zbtb25, Zbtb1, Slc25a40, Raver2, Galntl6, Dbf4,
Cyrib, BC030500, Pyroxd1, Abr, Mef2a, Septin11, Shld2, Glud1, Arl4a, Krtap4-8, Dennd2a, Evc2, Pak5, Csrp2, Zfp395, Tnrc18, Lgalsl, AI597479, Trp73, Wwp1, Dhrs13, Pum1, Tmcc3, Tnfrsf19, Msmo1,
Clasp2, Enah, Wdr55, Trir, Hic2, E2f2, Ephb3, Sspn, Sema3f, Oacyl, Zbed3, Tfap2b, Igsf21, Draxin, Tfam, N4bp2, Aff4, Rgs19, Lrrc69, Klf4, Cnn2, Umad1, Rpa3, Krtap4-9, Cdr2l,
Ldlrad4, Marchf8, Nefl, Klhl26, Adss, Tmem214, Ankrd12, Mdfic, Dclk1, Ctcf, Cibar2, Tfdp2, Ptprz1, Nlk, Tbx18, Cacnb2, Osbpl9, Syne4, Rassf3, Pitx3, S100a4, Shroom3, 2610042L04Rik, Pcbp1, Golm2,
Sybu, Socs6, Arhgap24, Arvcf, Mpped2, Rabep1, Trpm1, Megf8, Cabp1, Alb, Sirt1, Mxd4, Angptl1, Prkag2, Invs, Erp44, Trp53bp1, Psmd9, Tead3, Tex261, Mettl25, H3f3a, Grik3, Ccdc59, Atf4

Factor: Twist1 (twist basic helix-loop-helix transcription factor 1)
